PMC7862665 F2
Homo sapiens, Enrichr library PFOCR Pathways 2023

Study: PMC7862665
Set type: genes read from a pathway figure of a published paper
Resource: https://pfocr.wikipathways.org/

Genes (21):
CBL, CIC, EGFR, ETV1, ETV4, FBXO31, FYN, GRB2, GSK3B, KBTBD7, NF1, PDK1, PFKP, PHLPP1, PTEN, STAT3, TRAF6, TRIM11, TRIM21, TRIM24, TRIM9
